Organism: Mus musculus
Source: Gene Ontology annotations
Aspect: molecular function
Evidence codes: IBA biological aspect of ancestor; IEA electronic annotation; IMP mutant phenotype; ISO sequence orthology; ISS sequence or structural similarity

Genes annotated directly (2):
- Ubiad1 (UbiA prenyltransferase domain containing 1): enables, IEA
- Coq2: enables, IMP (part of ubiquinone biosynthetic process) PMID:38697100; IEA; ISS; IBA; 2 more

GO term: 4-hydroxybenzoate polyprenyltransferase activity
Catalysis of the reaction: 4-hydroxybenzoate + an all-trans-polyprenyl diphosphate = a 4-hydroxy-3-all-trans-polyprenylbenzoate + diphosphate.
Identifier: GO:0008412
Synonyms: 4-HB polyprenyltransferase activity; para-hydroxybenzoate transferase activity; para-hydroxybenzoate-polyprenyl diphosphate transferase activity; para-hydroxybenzoate:polyprenyltransferase activity; PHB polyprenyl diphosphate transferase activity
Parent terms: is a prenyltransferase activity
